L-leucine:2-oxoglutarate transaminase activity
Arabidopsis thaliana, Gene Ontology annotations

Catalysis of the reaction:L-leucine + 2-oxoglutarate = 4-methyl-2-oxopentanoate + L-glutamate.

Identifier: GO:0052654
Synonyms: L-leucine aminotransferase activity; L-leucine-2-oxoglutarate transaminase activity
Parent terms: is a branched-chain-amino-acid:2-oxoglutarate transaminase activity
Aspect: molecular function
Evidence codes: EXP inferred from experiment; IDA direct assay; IEA electronic annotation

Genes annotated directly (6):
- ATBCAT-5 (branched-chain amino acid aminotransferase 5 / branched-chain amino acid transaminase 5 (BCAT5)): enables, IEA
- TAA1 (uncharacterized protein): enables, IDA PMID:18394996
- AT1G50110 (D-aminoacid aminotransferase-like PLP-dependent enzymes superfamily protein): enables, IDA PMID:25851613; IEA
- BCAT-2 (branched-chain amino acid transaminase 2): enables, EXP PMID:18318836; IEA
- BCAT3 (branched-chain aminotransferase 3): enables, EXP PMID:18162591; IEA
- BCAT-1 (branched-chain amino acid transaminase 1): enables, IEA
